# PMC2670830__F4

Organism: Homo sapiens
Source: Harmonizome dataset PFOCR Pathway Figure Associations 2023
Set type: pathway

Signaling in pterygium (Pathway Figure Optical Character Recognition, )

Genes (13):
APOE, BTG2, USF1, SPARC, TAGLN, TGM2, JUN, CSTA, NFIC, SP3, MITF, FOS, IGFBP3

Study: PMC2670830
Link: https://pfocr.wikipathways.org/figures/PMC2670830__F4.html
